Cephalophorus leucogaster: curated Gene Ontology annotations
Source: UniProt-GOA
Evidence codes: ISS sequence or structural similarity

mitochondrial inner membrane (cellular component, GO:0005743)
- MT-CYB (Cytochrome b): located in, ISS
